Gene set: diaphragm disease
Species: Homo sapiens
Database: Harmonizome dataset DISEASES Text-mining Gene-Disease Association Evidence Scores
Description: A muscular disease that is located_in the diaphragm. (Human Disease Ontology, DOID_10481)
Set type: disease
Association: gene-disease associations from automated text-mining of biomedical literature
Measurement: association by text-mining

Genes (240):
STRA6, ZFPM2, IGHMBP2, GABRB3, FBN1, PTER, PDGFRA, PIK3C2A, TH, NR2F2, LAX1, PAX3, GATA4, TEF, ALDH1A2, DEFB135, HLX, LRTM1, FGF10, EFNB1, YIPF6, DISP1, SFTPB, DEFB134, FGF18,
SFTPC, ZNHIT3, TMX3, FBXO28, CCDC102B, DYNLT2, HOMER2, HEPHL1, TADA2A, SLIT3, NR2F1, PIGW, FGFRL1, HDGFL3, NKX2-1, DDX52, AP3B2, ARRDC4, CDH18, FREM1, NEIL2, DSEL, ELN, GATA6, PINX1,
HOXB5, SERPINH1, SF3B4, HCCS, PJA1, SYNRG, BCAS2, GGNBP2, NOS3, DUSP14, FGF7, MYH4, CPLX3, EDNRA, WNT7B, ACTB, CDH12, SHH, ACTG1, KCNA2, PROS2P, AQP5, PDE5A, LRP2, CDH19,
IGLV6-57, STARD8, SCGB1A1, CDH8, SMOX, ARID3B, WT1, HOXA3, KIF7, GPC6, FBLN5, SCNN1B, CYP26A1, PLAA, ST7, IRX1, SPRY1, HOXC4, FGF9, PAOX, NIPBL, MYL2, LHX1, ATN1, APLN,
SCNN1A, FGF1, RASGRP3, BMP4, WNT2, HOXD3, FOXF2, EDN1, CDK5R1, BMPR2, IRX3, TIMP1, LTBP4, PGRMC1, GCAT, FLT1, HOXB3, CYP26B1, ROBO2, NDST1, GSK3B, FGF6, GPR162, FOXA2, ROBO4,
RXRA, RPS17, PPT1, SEMA7A, GRP, PORCN, SIN3A, GJA1, GPC5, IGLV9-49, LBR, CDH6, TRH, RARS1, ALDH1A3, FZD2, FGFR2, OPHN1, EFEMP2, RARG, OR10K2, TGFB1, AFP, RARB, COL9A1,
PIGN, MEF2A, AATF, RBP2, RAET1E, SUMO2, COL4A2, CPEB1, SPRED1, PRKCZ, MYL3, SCO2, TMEFF2, TINF2, RGS5, PER1, DFFB, VEGFA, DBN1, IGF1, PPCS, CFAP74, ACAP3, ACACA, SLC67A1,
HOXA5, ZIC2, FOXD3, CRABP1, MMP2, GREM1, EYA1, ELF3, TNKS, CLCN3, COL2A1, CALCA, ADH5, NRXN1, KLF5, AGT, MYOG, RBMS1, IGLL5, GPC3, ERAS, EGLN3, ABCA3, APLNR, MYEF2,
TIMP2, IGF2, PAX6, HYLS1, FDFT1, HOXA10, REXO1L1P, RGMA, PIDD1, COL11A1, ASPN, MYF5, HTR2A, NSD2, PER2, COL4A1, PRIMA1, JMJD6, UBA52, TIMP3, PTGS1, MEGF6, NPR1, NOVA2, GUCY2C,
NR3C1, SLC18A3, SIX1, NGFR, CACNA1S, MMP9, TIMP4, PROX1, TGFB2, NPPA, MEF2C, BMPR1A, CDH2, ADM, PITX1
